AFG3L1P
Homo sapiens, miEAA, NPInter precursor

microRNAs (3):
- hsa-mir-98
- hsa-mir-150
- hsa-mir-196a-2
